Organism: Homo sapiens
Source: Rat Genome Database disease ontology annotations
Evidence codes: EXP inferred from experiment; IAGP association of genotype and phenotype; IEP expression pattern; ISO sequence orthology; ISS sequence or structural similarity

Genes annotated directly (21):
- MLXIPL (MLX interacting protein like): ISS from MouseDO
- CLDN1 (claudin 1): IEP PMID:25277410
- TPSAB1 (tryptase alpha/beta 1): EXP from CTD PMID:27749843
- CBS (cystathionine beta-synthase): severity, ISO PMID:27472293
- HTR3A (5-hydroxytryptamine receptor 3A): severity, IAGP PMID:21420406
- CRHR1 (corticotropin releasing hormone receptor 1): ISO PMID:20096320
- EFNB2 (ephrin B2): ISO PMID:31601124
- FOS (Fos proto-oncogene, AP-1 transcription factor subunit): treatment, ISO PMID:22500715
- IKBKG (inhibitor of nuclear factor kappa B kinase regulatory subunit gamma): treatment, ISO PMID:22428658
- NOS3 (nitric oxide synthase 3): ISO PMID:23691109
- GDNF (glial cell derived neurotrophic factor): treatment, ISO PMID:31188015
- IL33 (interleukin 33): severity, IEP PMID:23172891
- EPHB2 (EPH receptor B2): ISO PMID:31601124 | ameliorates, ISO PMID:31601124
- BDNF (brain derived neurotrophic factor): IEP PMID:21997550
- MIR21 (microRNA 21): IEP PMID:23826144
- RPSA (ribosomal protein SA): ISO PMID:20461717
- PDIA3 (protein disulfide isomerase family A member 3): ISO PMID:20367971 | severity, ISO PMID:26221224
- HTR7 (5-hydroxytryptamine receptor 7): ISO PMID:18167178
- IL10 (interleukin 10): EXP from CTD PMID:12404228
- RNF43 (ring finger protein 43): exacerbates, IAGP PMID:29416670
- CRHR2 (corticotropin releasing hormone receptor 2): ISO PMID:20096320

Disease: irritable bowel syndrome
An intestinal disease that is characterized by chronic abdominal pain, discomfort, bloating, and alteration of bowel habits in the absence of any detectable organic cause.
Identifier: DOID:9778
Synonyms: IBD; irritable bowel syndromes; Irritable Colon; mucous colitis
Parent terms: is a syndrome; is a functional colonic disease
